# PRAZOSIN

Organism: Homo sapiens
Source: Probes & Drugs

Targets (67):
- ABCC4 (ATP binding cassette subfamily C member 4 (PEL blood group)): cellular pActivity 4.9
- ACHE (acetylcholinesterase (Yt blood group)): biochemical pActivity 4.62
- ADRA1A (adrenoceptor alpha 1A): antagonist; biochemical pActivity 9.25; drug target
- ADRA1B (adrenoceptor alpha 1B): antagonist; biochemical pActivity 9.25; drug target
- ADRA1D (adrenoceptor alpha 1D): antagonist; biochemical pActivity 9.25; drug target
- ADRA2A (adrenoceptor alpha 2A): biochemical pActivity 6.04; cellular pActivity 6.91
- ADRA2B (adrenoceptor alpha 2B): biochemical pActivity 6.04; cellular pActivity 6.91
- ADRA2C (adrenoceptor alpha 2C): biochemical pActivity 6.04; cellular pActivity 6.91
- AGTR1 (angiotensin II receptor type 1): biochemical pActivity 5.11
- ALDH1A1 (aldehyde dehydrogenase 1 family member A1): biochemical pActivity 4.57
- CACNA1C (calcium voltage-gated channel subunit alpha1 C): biochemical pActivity 5.22
- CHRM1 (cholinergic receptor muscarinic 1): biochemical pActivity 4.7
- CHRM2 (cholinergic receptor muscarinic 2): biochemical pActivity 4.88
- CSN2 (casein beta): biochemical pActivity 9.44
- CYP1A2 (cytochrome P450 family 1 subfamily A member 2): biochemical pActivity 4.7
- CYP3A4 (cytochrome P450 family 3 subfamily A member 4): biochemical pActivity 5.05
- DRD1 (dopamine receptor D1): biochemical pActivity 5.06
- DRD2 (dopamine receptor D2): biochemical pActivity 5.06
- DRD4 (dopamine receptor D4): cellular pActivity 5.08
- FBXO3 (F-box protein 3): biochemical pActivity 4.75
- GAA (alpha glucosidase): biochemical pActivity 4.47
- GLA (galactosidase alpha): biochemical pActivity 4.43
- GMNN (geminin DNA replication inhibitor): biochemical pActivity 4.8
- HIF1A (hypoxia inducible factor 1 subunit alpha): biochemical pActivity 4.7
- HPGD (15-hydroxyprostaglandin dehydrogenase): biochemical pActivity 4.55
- HSD17B10 (hydroxysteroid 17-beta dehydrogenase 10): biochemical pActivity 4.7
- HTR1A (5-hydroxytryptamine receptor 1A): biochemical pActivity 5.07
- HTR1B (5-hydroxytryptamine receptor 1B): biochemical pActivity 6.54
- HTR1D (5-hydroxytryptamine receptor 1D): biochemical pActivity 9.48
- HTR2A (5-hydroxytryptamine receptor 2A): biochemical pActivity 4.38
- HTR2B (5-hydroxytryptamine receptor 2B): biochemical pActivity 4.38
- HTR2C (5-hydroxytryptamine receptor 2C): biochemical pActivity 4.38
- HTR5A (5-hydroxytryptamine receptor 5A): biochemical pActivity 6.1
- HTR7 (5-hydroxytryptamine receptor 7): biochemical pActivity 10.0
- KCNH2 (potassium voltage-gated channel subfamily H member 2): inhibitor; biochemical pActivity 5.8; cellular pActivity 4.66
- KDM4E (lysine demethylase 4E): biochemical pActivity 4.85
- KMT2A (lysine methyltransferase 2A): biochemical pActivity 4.45
- LEF: biochemical pActivity 5.1
- LMNA (lamin A/C): biochemical pActivity 4.9
- MAPK1 (mitogen-activated protein kinase 1): biochemical pActivity 4.8
- MAPT (microtubule associated protein tau): biochemical pActivity 4.65
- MEN1 (menin 1): biochemical pActivity 4.45
- MMP1 (matrix metallopeptidase 1): biochemical pActivity 5.39
- MMP9 (matrix metallopeptidase 9): cellular pActivity 5.16
- MTOR (mechanistic target of rapamycin kinase): cellular pActivity 4.78
- NFKB1 (nuclear factor kappa B subunit 1): biochemical pActivity 4.9
- NFO: biochemical pActivity 4.8
- NQO2 (N-ribosyldihydronicotinamide:quinone dehydrogenase 2): biochemical pActivity 8.11
- OPRK1 (opioid receptor kappa 1): biochemical pActivity 5.31
- OPRM1 (opioid receptor mu 1): biochemical pActivity 5.39
- PDLIM7 (PDZ and LIM domain 7): cellular pActivity 4.68
- PMP22 (peripheral myelin protein 22): biochemical pActivity 4.62
- PTPN11 (protein tyrosine phosphatase non-receptor type 11): biochemical pActivity 6.5
- RORC (RAR related orphan receptor C): biochemical pActivity 4.85
- SCN1A (sodium voltage-gated channel alpha subunit 1): biochemical pActivity 5.0
- SCN2A (sodium voltage-gated channel alpha subunit 2): biochemical pActivity 5.0
- SCN3A (sodium voltage-gated channel alpha subunit 3): biochemical pActivity 5.0
- SIGMAR1 (sigma receptor chaperone 1): biochemical pActivity 5.53
- SLC22A1 (solute carrier family 22 member 1): biochemical pActivity 9.3; cellular pActivity 5.37
- SLC22A2 (solute carrier family 22 member 2): cellular pActivity 4.87
- SLC22A3 (solute carrier family 22 member 3): cellular pActivity 4.9
- SLC47A1 (solute carrier family 47 member 1): cellular pActivity 5.8
- SLC47A2 (solute carrier family 47 member 2): cellular pActivity 4.42
- SLC6A3 (solute carrier family 6 member 3): biochemical pActivity 4.52
- TGR: biochemical pActivity 4.4
- THPO (thrombopoietin): biochemical pActivity 4.7
- TP53 (tumor protein p53): biochemical pActivity 4.7
